# positive regulation of vascular endothelial cell proliferation

Organism: Macaca mulatta
Source: Gene Ontology annotations
Aspect: biological process
Evidence codes: IEA electronic annotation

Any process that activates or increases the frequency, rate or extent of vascular endothelial cell proliferation.

Genes annotated directly: involved in, IEA (9):
- ADAM17 (ADAM metallopeptidase domain 17)
- AKT3 (AKT serine/threonine kinase 3)
- FGFR1 (fibroblast growth factor receptor 1)
- ITGA4 (integrin subunit alpha 4)
- MDK (midkine)
- PDPK1 (3-phosphoinositide dependent protein kinase 1)
- PLCG1 (phospholipase C gamma 1)
- SIRT6 (sirtuin 6)
- SP1 (Sp1 transcription factor)

Identifier: GO:1905564
Synonyms: up regulation of vascular endothelial cell proliferation; up-regulation of vascular endothelial cell proliferation; upregulation of vascular endothelial cell proliferation
Parent terms: is a positive regulation of endothelial cell proliferation; is a regulation of vascular endothelial cell proliferation
Regulates: positively regulates vascular endothelial cell proliferation
